Organism: Homo sapiens
Source: Harmonizome dataset ChEA Transcription Factor Targets (part 1 of 2)
Set type: transcription factor
Association: target gene-transcription factor associations from low-throughput or high-throughput transcription factor functional studies
Measurement: association by data aggregation

Genes (3507):
NHSL1, OTUD6B, PPP6R2, NUP210, MYO5C, LY6S-AS1, NDE1, G2E3, LIMD1, JAM2, MYBL2, LIN7A, FBXO16, TNK1, PIEZO1, DUSP14, GLT8D2, MCCC1, MYCL, KCNH6, TACC2, PMP22, TPST2, MKX, SF3A3,
TBC1D8, TMEM80, ASB4, HM13, DUSP7, UBE2Z, MBLAC2, NAPG, PEX2, PHKA1, CYRIB, GJB3, COA7, DUT, LNPEP, SESN2, VPS26C, BRD3, IL6R, NPW, HNRNPA1, GRAMD1A, CEMIP, LRP4, EPB41L4B,
WDR91, ECPAS, BAZ2A, LRP1, DOK7, PPP1R13L, SOX13, APMAP, ADCY9, DNAJC5B, TXLNB, PPP1R8, RTN2, MCM4, CDH15, CLK4, PC, MICAL1, DCTD, BTG3, TEAD1, RAMP3, MSANTD4, TERT, PALM3,
POLR2K, SMTNL2, COX4I1, MED26, PLEKHA6, LAMA5, LOXL3, BCAS3, ABCB8, MCCC2, AP1S1, DUS3L, RAB8B, ACTN1, CREB5, MRRF, BFSP2, LRATD2, CDC73, B4GALT1, RIPOR3, ELOVL1, FAM181B, ZNF787, ASNSD1,
TNFAIP8, UGDH, ARL6IP5, NINL, KAT14, ZBED4, MAN1A1, NPRL3, CHGB, DCAF4, PTDSS2, SLC25A21, FMC1, TM9SF1, BMP2K, ISL2, ARHGDIG, FRMD6, SMC4, SKA3, PPM1G, INCA1, KREMEN1, TIMM29, CSTPP1,
TMEM161B, DCBLD1, MINDY4, PKIB, RAB12, CDH3, CNOT6L, SYNRG, INAVA, CCNL2, CTU2, FBXO2, MDH2, EDAR, MUC5B, CARM1, DVL3, GCM1, KRT8, PIK3C2B, ZBTB21, TEX19, HIPK1, SERPINF1, RFX3,
FABP5, GMPR, PCED1B, STRN3, IST1, PNKP, FAM110A, EVA1A, CDV3, VAPB, RANBP2, COX7A2, ANKRD34C, ERC1, PIK3CB, CBX6, FXR1, SELENON, ARLN, ZNF764, NUP133, LTAP1, AGAP1, ATG14, GAB1,
ZWINT, NRF1, SIVA1, SLC26A11, GIPC2, AMT, ZFPM1, GATD1, ASB8, ORAI1, PLAAT2, SPDEF, CEMIP2, SLAIN2, WSB2, ARSI, HSH2D, TRIM33, SUSD6, BNIP1, TTLL12, SEMA4G, MED24, FHIP1B, FLII,
ZNF302, ACSBG1, RALY, ABR, UBE2G2, LIG4, SAR1B, ALKBH2, AATF, IL4R, JDP2, SNRNP70, E2F8, METTL3, CCNF, FBXO44, WFDC2, SPATS2L, SLC2A1, USP39, RASGEF1C, CDSN, UTRN, LUC7L3, CARHSP1,
TBCE, STOM, TSGA13, TFAP2A, BNC1, TM4SF4, ID3, GSR, WRAP73, FDFT1, CDC42BPG, FOXA1, RNF31, ANKRD50, GRB2, BTBD16, GCNT2, CDKL3, FRMD3, SERF2, MTG1, DRAM1, S100A9, KLHL30, RPLP1,
RARG, ARPC1B, YIF1A, TRIM11, KRTAP5-1, IGFBP5, TTC39A, AMZ1, COPS8, USP53, LRP11, MGAT4B, SQSTM1, MTRES1, GPRC5C, PPP2R3C, TSGA10, CERS5, KLC2, FGFR1, PCDH1, NPY, NEK9, MINPP1, DSTN,
LSR, PRELID1, CNOT8, KMT2D, SLC67A1, TNK2, PCP4, B3GALNT2, RAB11FIP4, TEPSIN, NANOS3, UNC5B, PICALM, CTU1, GUSBP1, HOXD9, ECH1, STK3, PHTF1, WAC, COMT, SOX21, HTRA1, GOLGA2P5, STRN,
MED11, NCOA5, MYEF2, TTBK2, NGEF, HLA-L, GTF2I, NUP153, FMNL3, NOP9, CADPS, DOCK2, SMG9, MAGI3, ESR1, UBTD2, AGER, PDCD5, RRAGC, FMR1, FLOT2, MMP17, SIPA1L3, MXD1, FZR1,
USP54, SNX31, HHIPL1, WFDC3, SAA1, RABEP1, RPIA, MRPL40, RTN4IP1, LACC1, NCOR1, USP2, TMEM143, PPARD, SOST, KRT33A, TSPAN5, RNF7, CHORDC1, E2F5, PEX14, TMEM183A, RALBP1, FOXH1, TNRC6A,
KLF5, USP12, EDF1, FMO4, DHX34, CALCR, RAD17, UNC45A, FAM185A, GRIPAP1, KCTD6, ERI3, AKT1S1, RNF25, PER2, TENT5B, NCBP3, NDUFA7, ZNF710, ALDH7A1, ACTB, NAXD, RBMS1, NIPSNAP3A, TRIM56,
FBXL19, TGIF1, DUSP8, ZNF628, TXNRD1, KLC1, TJP1, PCCB, TPRA1, UBE2O, IGFN1, ZNF48, PLEKHM1, SLC6A17, FXYD3, SLC60A1, ZNF831, ST6GALNAC2, HK1, SLC13A2, CCT7, LIF, S100A8, SLC46A1, STRADB,
PCMT1, TXNDC11, SF3B3, JMJD6, SNX5, SNRK, LNX1, CLK2, NAA60, DRG1, DSCR8, PRLR, SMARCD2, IRF2BPL, NGFR, NCOA2, SLAMF8, LAMB2, TSNAX, NEDD9, ARID3B, CRIP2, PIGT, VASN, SMIM15,
P2RX4, DUSP13B, ZP3, UBTD1, SLC6A6, ABLIM1, MYO10, MANBA, LTBP2, LRRC20, PKN2, DDX59, UTF1, TXNDC5, SRSF7, FUBP3, CYRIA, DDX54, ANXA11, PSME3, WNT9A, CNBP, GFOD1, GABPB1, ZNF326,
GNG12, LPAR3, ATXN1, ARPC2, HMGCL, OTUD7B, RIF1, FDXACB1, MBTPS1, PPFIBP2, SPSB4, SNRPD2, SPNS2, COL25A1, BCOR, DDB2, SCCPDH, CAPN2, COL16A1, RDH13, ADAP1, BRMS1L, DAPK1, PDSS2, PRKCE,
SLC23A2, PEBP4, EHHADH, LINC00475, ZNF331, NPPB, PLCXD3, SNAP91, MRPS16, IGSF11, GEMIN4, TCF7L1, HPS4, IL17RB, YTHDF3, RIDA, OSBPL1A, ATP9A, MTURN, PLD2, CTF1, BCL10, CHRDL2, ATP6V0A1, CLEC1A,
CTNNA1, PRRG2, MRPL21, CACNG2, CRLS1, PRIM2, KCNK13, RGS12, UTS2R, COMMD10, VILL, CCT6B, MACO1, ANKRD10, TFB1M, NFIB, SH3BGR, TXLNA, CYP3A7, GLO1, ITGA7, HERC2, CYS1, RIPK1, SALL4,
HSPA5, BIRC2, MAP7D1, FADS3, GOLGA7, BCAR1, AKAP19, DAP, DYSF, C3orf70, ERO1A, NDFIP1, PTP4A2, ZNF451, HNRNPAB, GSTP1, UBB, SLC25A42, MLPH, ROPN1L, ESYT1, CLIC1, HID1, SLC13A4, SPART,
ETNK2, PNRC1, NACC2, ELAVL1, FAM78B, SYT6, IGFL4, ARHGAP12, STN1, NISCH, SMAD6, NCOA7, TEAD2, WNT10A, ABCC10, IFT140, USP11, HEY2, CSF1R, SLC25A35, IL20, BLNK, SLC22A11, URGCP, ZC3H15,
EPS15L1, FBXO21, ABCC3, HS3ST3B1, ST6GALNAC4, EYA1, RNF145, DNASE1L3, MBNL2, IPO5, ARID5A, DENND4B, EFNA1, ST6GAL1, VOPP1, TIMM10B, DGKZ, NAA40, CANX, PTPRVP, CGA, TBC1D14, SNRNP27, AASDH, PROSER1,
AP2A2, RALA, TMEM214, RPS27A, LOC152225, SLC35D1, ZNF219, CENPI, SOX9, PARD6B, TMEM115, KDM5B, CST3, PLCG1, TSPAN3, DYNLT4, PIP4K2B, PPM1J, CDC42SE1, MRPL15, DDR1, FRS2, YEATS2, TMEM102, GADD45GIP1,
ZDHHC17, CCNY, CREBRF, EYA2, RNFT1, SLC38A1, MAST4, FBXL16, PEDS1, SLC38A2, MLYCD, C1GALT1, HARBI1, SYTL2, F11R, APPBP2, MAP7, SIAH1, IL6ST, TNPO2, APBA3, CLDN12, FNBP4, MTVR2, FTH1,
PIP4P1, CEP41, GFUS, SSUH2, TYK2, PCNT, C19orf44, BLOC1S6, NCK2, INTS3, ARSG, SDC1, CDIPT, LRRC58, MICU2, CLIC6, FXN, ZKSCAN1, OLFM1, PLIN2, RILPL1, RAD50, UTP14C, ERN1, MAST2,
ACP2, CORO1C, LY86, ALKBH6, LTBR, CDH4, FKBP2, PKD2L1, EFEMP2, FKBP4, TTC33, PAM, TCEANC2, METAP1, HYAL2, SNX8, TFAM, B4GALNT1, VASP, EP300, ING1, TLR2, TELO2, SGMS1, GGTA1P,
C18orf32, ZFP36L1, RHOBTB3, HIP1, SKIL, TSPO, ISLR2, ISG20, PGM1, NIN, TIAM1, VDAC3, HNRNPF, PLVAP, NEMF, SLC39A14, ZMAT2, RCN2, ZHX1, RBM39, MID1IP1, DNAJC22, IL34, NOTCH4, HPS6,
MAN1B1, SLC29A2, SEC14L2, ZFP90, GALNT10, IQCF4P, POP5, FUT8, POU2F1, PUS7, EFNA4, ONECUT2, SPO11, RPS6KB1, RAB20, THNSL1, LUC7L2, RAB5B, FGFBP3, AP5S1, CST6, PHC2, FAM221B, SEC14L1, ZNF233,
GAD1, OVOL2, AGAP2, TMEM42, CCSAP, MRPS5, NACA4P, BCL6, SLC38A10, NECTIN2, SOX15, AGO2, NDUFS6, SLC7A6, WIPF2, PSAP, EGLN1, ANKHD1, SLC35A1, FBXO46, COX5A, SIGIRR, PAQR7, PPP1R14B, MEX3C,
KRT23, ZNF736, PIK3C2A, ICA1, ASCC1, ACY1, CEP72, EGR3, ABHD11, AP5M1, MEA1, NUP107, KDR, PLEKHB1, MAN1C1, MRPL14, PKDREJ, MFSD6, GNA11, GREB1L, LONP2, IL25, SEMA3B, MLLT6, METTL17,
CNNM3, SLX4, ACP5, DCAF17, TP73, ZIC2, HOXB6, HSD17B1, TPD52L1, KCNJ10, MYOZ3, CRIP1, HLF, EML5, DCAF5, ANKRD17, LMCD1, SPTBN1, GPRC5A, OPTN, TPRG1, OSGIN1, ILF3, GABARAP, SH2B2,
ZFP28, NFE2L3, IFT20, NFIL3, TBX20, PTPRF, NAXE, RAB11FIP3, KRT7, ANGPT4, STAT1, CDC25C, DEDD2, NCMAP, EPHA2, TSPAN15, SREBF2, PTGR3, COL18A1, EPHA6, HAPLN2, GPD1, COX6A1, MARVELD3, SP7,
SNX22, SECISBP2, BRWD1, RBBP7, ATP1B3, ARHGEF18, PAXIP1, WDSUB1, DPP3, CMTM8, SLTM, SEC24B, DPAGT1, TSC22D1, GRAMD2B, EWSR1, PSTK, SCAI, MED8, ZDHHC18, PLXNA3, MGRN1, MAN2A2, SCARA5, IGF1R,
NT5DC3, C14orf132, RYBP, MAL, ZCCHC8, FADS1, ARHGAP27, CLTA, DSG2, SPATA7, MTMR14, AKT1, EFL1, PGS1, WAPL, UACA, CNNM2, NAV1, ZKSCAN3, IL13, LYRM1, UFC1, MYL12A, IRX4, YTHDF1,
KEAP1, ARL14EP, LURAP1L, ACTN4, COPG1, EFNA5, DNMT1, MACROH2A1, USP49, GAB2, POLR2H, RHOA, ZNF155, FOLR1, ABCA7, INPP4A, NRXN2, AZI2, MAP3K14, GIGYF2, ADTRP, CRCP, RTCA, NNT, MADD,
MCC, KLF11, KIF23, RPS6KL1, ZBED11, BRI3, CBLN3, CYTH1, GRHL3, HES1, NRSN1, KCNMA1, PEX5, OTUB1, WDR19, POGLUT2, FBXL3, MRPS23, ARV1, LITAF, CAMK2D, AGPAT2, RIMOC1, HS3ST6, NFKBIA,
SLITRK5, OCM, ZFHX3, MARCKSL1, CSRNP1, PPP5C, ACOX3, STAM2, IBA57, CIB1, CD6, AHRR, LEPROT, MYOF, ELOVL6, DAGLA, BIK, KCTD3, SDF2L1, MAP3K6, NR1H3, TMEM98, CTSZ, EPB41L2, AKAP8,
ITGA3, ELOVL5, NRCAM, WNT5A, NTMT1, DNAJC25, ZFP36, NATD1, GFOD2, TACC1, GDPD1, TMEM59, LDLRAP1, RBM4B, EPN2, SLC7A7, MEF2D, CCDC120, MAGI1, DNAJB1, PLET1, P2RY6, TMEM141, ARL15, AGRP,
ROCK2, ZC3HAV1L, ANXA7, EAF2, UBL5, SHANK2, GOLM1, ANKRD34A, SLC22A5, ANXA2, FARP1, NFKBIZ, AEN, PDRG1, PLEKHO2, ATP6V0D1, GABARAPL1, NDEL1, ZNF804B, IFT52, TPCN1, STIMATE, ITGB2, WDR4, PAK2,
RAB17, METAP1D, ASIC2, GATA4, IRF2, KSR1, VIPR1, JUP, AGFG1, MAP2K3, SHISA9, PTGES, TERF2, ATG5, DRAXIN, STT3B, LOC102288414, IRAK1BP1, SLC6A3, NEDD8, PCYOX1L, CHST12, MLXIP, JAK1, SGSM3,
NUDT16, HAUS4, ARHGDIA, DBT, EXOSC4, ENDOU, SEC62, MSX1, SUGCT, CALM1, LMX1B, KCTD10, PTPN6, PLP2, TMED1, ZFP42, GPATCH11, MIEF1, ADGRG1, MAP3K20, SH3BP2, RABEPK, RHOBTB2, ZNF646, GGA2,
DYNLL1, BCL11B, ZNF524, REV3L, LMAN1L, RNF44, CLIC4, BOP1, KCNN1, INTS14, TSPAN31, S100P, ALG13, MAPK3, GNAO1, TRMT10A, GJB5, UFD1, CA14, RFTN1, KIN, CALU, EMP2, ERI1, MRPS18B,
KAZALD1, UBE3C, FSTL4, STEAP3, TMEM185B, IGSF8, DUOXA2, SARM1, FASN, NUB1, ELF5, IFT81, CCDC184, MAPK6, IMMT, RNF43, HS6ST1, SCG5, ANXA4, SRSF1, PEX11B, DNMT3B, IGSF9, PPP1R12C, PDE8B,
CDC7, ESYT3, ACADL, INTS10, MUCL3, SUB1, BNIP2, VCL, FN1, FBXW2, DBN1, DTNBP1, ABTB2, CRYBA2, HOXD8, KCNK17, RARB, MFSD11, RASEF, MID1, ZIC3, TNS4, ELMOD1, HLA-DMA, APBA1,
PGRMC1, NCK1, INHBB, MAPKAPK3, APLP2, RBAK, TRAPPC14, TM9SF2, CLEC7A, OSGEPL1, IRF2BP2, C6orf141, KCNMB1, BAIAP2, ADGRB2, SPTBN2, SH3RF3, TBKBP1, SLC52A1, EPS8, DAPK2, DSN1, ATP5MG, GLUD1, INTU,
ZMIZ1, RCAN1, SERPINA9, EIF3E, STX10, MEDAG, GDAP1L1, TMEM40, ARMC7, NR4A1, BAG4, PARP3, ZMYND19, GREB1, CIPC, RAB31, BRF1, BTG1, VAC14, PSIP1, CKS2, DDC, ARHGAP28, ZSWIM3, PATZ1,
HSPA9, SMG7, TLE4, ELF3, MMP9, EPCIP, PHF2, SINHCAF, CCDC88C, KAT7, ZSCAN25, XXYLT1, RHBDF1, KRT19, UBE3D, HSPBAP1, EEF1AKMT1, KPNA1, POLD3, ZMYM5, AXIN2, CLINT1, COMMD3, MTHFD2, RASSF1,
METRNL, DOK1, TINAGL1, ZBTB2, KALRN, NOTCH2NLA, KYNU, SYCE2, DAD1, LTV1, NDC80, ETV3, GZF1, FER1L6, PCSK2, SLC28A1, ARF1, BHLHE40, LTC4S, MEX3D, RPL8, DPT, SIN3A, HEMK1, CCDC33,
GPR84, LGALS3, RAB19, DDX17, CDK6, HINFP, ADIPOQ, SLC24A3, LSM14B, C1orf116, IVNS1ABP, GATAD2A, CENPS, KCNT1, PLEKHB2, SCAP, RNPEP, BHLHE41, ZIC5, ALPK3, LHX9, C1orf21, MCL1, MTRR, MED21,
PLS1, SCN8A, KCTD15, CAMK1D, WASHC3, LIN28B, NOTCH2, KNDC1, TNFAIP1, LRIG3, QKI, ZSWIM6, DGCR2, IL26, PTPDC1, FAM186B, GMPR2, SPPL3, ARMH1, AMMECR1, WDR83, TRAF4, TXN, RAF1, C1orf52,
CCPG1, TBC1D23, CDH1, LAGE3, CSMD3, PABPC4, NR6A1, SLC35F6, ZNF706, NCOA1, KLF6, GNAI2, NTN4, CA2, CST9, JPT1, CNOT11, ZBTB4, FNBP1, S100A1, SLC30A6, CNBD1, CALML5, EDEM1, LSM12,
PROM2, FOXA3, ANAPC10, TMEM108, EMB, SMG1, NUP160, CUEDC1, LYPD3, CDK2AP1, MYO1G, UBL3, ILK, MBP, RETREG3, SKI, SEMA4B, PNMA1, GLRX3, KCNV1, KLF9, PAK4, P3H2, AOX1, DDB1,
TOMM40, FGD5, MTHFS, BBS4, MTMR9, ZNF569, PIK3IP1, BRD4, BRPF1, DERL2, CDC37, TNFRSF1A, LETM1, HS6ST3, ATAD3A, SLC25A13, APOE, KRT18, CCN1, CLDN3, SREBF1, GATC, GABARAPL2, PSD4, KPNA2,
GRID1, RAB26, KIAA1549, DNASE1L2, MYRIP, PNPT1, SF3B5, CMBL, UBE2E1, LPIN1, ADAMTS8, SEMA3C, MAEA, STX1B, SCAMP1, SLC22A4, IQGAP1, CLYBL, ZNF397, POU2F3, NIPA2, NHSL3, ABHD6, SMURF1, ARK2C,
PLXND1, RAC2, BAIAP2L1, REL, SIL1, ADAP2, LETM2, ST8SIA6, SLC38A4, UCKL1, PSMD8, SEPTIN9, ELK4, ACTL6A, GALNS, FBXO25, ZNF334, MYCN, TRIO, CELF4, F12, LRRFIP1, COASY, DISP3, ERAL1,
PTH2, SVIL, UBA2, IGSF3, MYO9A, MAP3K3, MAL2, CIDEB, ARL3, NECAP1, PLBD2, SAXO6, ACBD5, NSUN6, U2AF1L4, MRAS, ATG16L1, CCDC88B, APBB2, RAB4B, PPP2CA, SEC22A, PDGFRB, ADH1A, PBK,
MMD, MAP1S, SPTSSA, TESMIN, APLF, MSRB3, PABPN1, SLC6A4, MRPL45, PLPP6, ZMYND10, AP5B1, PML, MTFR2, CTDSP2, AMIGO2, SLC26A8, CREB3L2, SGTA, ELF1, VEZF1, CCDC117, EIF4G1, COPZ2, AP1S2,
MORF4L1, ATRAID, CACNA1D, KLHDC2, WDR33, CSRP1, SESTD1, H1-5, OPA3, PALM2AKAP2, TPPP, SLC28A3, CELF1, ACTG1, RAB18, PTPN13, DR1, OC90, MORC2, AZIN1, ODC1, CAP1, SH3BP4, APPL1, IFRD1,
PLA2G6, CDYL2, EXOC5, ADCY5, DGKA, CORO2A, ARRB2, TRA2A, DCAF11, SFMBT2, TP53RK, ARMC12, FAM174B, CTC1, HPCAL4, KCNK2, ZNF213, TOX3, AHCY, NRP2, MRPS17, UBE2L6, FAM171B, UBA3, ENPP7,
RPL35, FADS2, BMPR1A, CALD1, CINP, SNX24, SALL1, CALHM2, ASGR2, VARS2, CTDSPL, HERPUD2, CD164, GRB7, PRR14L, AQP4, MYL6B, SMTN, NRM, GEMIN5, PTGES3, DDIT4, MREG, KLHDC8A, CEP63,
LPCAT1, CLCF1, PANK3, ZNF287, ARID4B, FIGNL1, RIN2, HIVEP3, SLC49A4, ERBB3, ING5, SORBS1, ACTR2, JPX, SEL1L3, MGARP, ACSF3, POMGNT1, CHMP1A, ATG7, NSFL1C, DAXX, TTLL6, STAG1, DGLUCY,
ZNF143, ANKRD46, TGIF2, FGF5, CEP135, MATR3, CA1, REPS1, VTRNA1-2, FRAS1, ZDHHC20, POU5F1, LRRC23, NOTUM, HENMT1, ASPHD2, MOB3C, LIPE, SNN, ST8SIA1, SHISA5, STEAP1, PPP1R14A, SLC44A3, ERP44,
BATF3, ZNF496, CHCHD5, UEVLD, DERL3, UCP2, TOP1MT, GIPC3, TOB1, BMERB1, DIAPH3, ZNF3, COMMD1, R3HCC1L, RUNX1, PAICS, TUFM, KCND3, ZNF365, PER1, AKIRIN1, ZNF704, MARK2, ITPR3, KLHL26,
PYGB, ARHGAP31, PIM1, EFCC1, IFNAR1, PYGO2, KCTD11, EMC9, YWHAG, RNF139, FBXL15, TXNRD2, TMEM37, DHX30, GNG10, PTBP3, SCARB1, COL4A1, NAA25, EED, RPRD2, PTBP2, KIF1B, CYFIP2, RPS6KB2,
LSM5, MKNK2, UBR2, SDK2, HMGXB3, ENGASE, RIGI, EPCAM, SPATA32, GATA3, TMEFF1, PANK1, NPR3, CEP120, BAHD1, SURF6, EVA1B, RNF11, H3-3A, WSB1, GNG7, PDCD6IP, GSE1, ZNF718, FAH,
DPM1, STARD8, TOB2, FNDC3B, FIS1, HSD17B12, NSL1, ELN, TRAPPC3, C2orf76, PFKFB2, SCAMP4, EPB41L5, ANKS3, USP13, VAMP2, RBPJ, ETV7, SMC3, MAX, UBE2J1, KIAA1217, MAP2K1, INPPL1, FOXD1,
CELSR2, TPT1, TRAF3IP2, JUND, SP2, KLK7, PSMG2, MAD1L1, GPX7, PRKAA1, UBXN1, GNA14, LRRC61, GALNT7, PPM1D, CDH12, TMEM119, QSOX2, NPNT, DENND2A, RPS3A, PRKCH, PHF12, LARP4B, PYCR3,
MIER3, ZC2HC1C, IL17REL, NOVA2, USH1G, LZTS2, SLC12A4, KCNJ4, NOL10, STAT3, HINT1, DIAPH1, PLD1, CPSF2, LINC00111, PDCD4, FURIN, SMC5, TOMM34, TRAPPC5, ETV4, TBPL1, CIC, DES, MTCH1,
MGA, PLAU, HTR2A, KRTCAP2, PRKCA, FBXO34, SCGB1D2, CASP2, LHX4, GTPBP10, SCNN1G, SERTAD2, SLC25A20, SACK1A, PHACTR1, RGL1, BAALC, ASCL1, TASP1, PFKL, RNPEPL1, TMEM216, TMUB1, ANO7, OGFOD3

Gene set: TFAP2C
transcription factor AP-2 gamma (activating enhancer binding protein 2 gamma). The protein encoded by this gene is a sequence-specific DNA-binding transcription factor involved in the activation of several developmental genes. The encoded protein can act as either a homodimer or heterodimer with other family members and is induced during retinoic acid-mediated differentiation. It plays a role in the development of the eyes, face, body wall, limbs, and neural tube. [provided by RefSeq, Jul 2008] (NCBI Entrez Gene Database, 7022)
Link: http://www.ncbi.nlm.nih.gov/gene/7022
